Organism: Aspergillus nidulans FGSC A4
Source: Gene Ontology annotations
Aspect: biological process
Evidence codes: IBA biological aspect of ancestor; IEA electronic annotation

Genes annotated directly (1):
- AN3663: involved in, IBA; IEA

GO term: glycine import into mitochondrion
The process in which glycine is transported from the cytosol into the mitochondrial matrix.
Identifier: GO:1904983
Synonyms: transmembrane glycine transport from cytosol to mitochondrion
Parent terms: is a amino acid transmembrane transport; is a glycine transport; is a import into the mitochondrion; is a carboxylic acid transmembrane transport
